Organism: Homo sapiens
Source: miEAA, NPInter mature

microRNAs (17):
hsa-miR-10b-3p, hsa-miR-146a-3p, hsa-miR-194-5p, hsa-miR-2117, hsa-miR-3163, hsa-miR-3180-3p, hsa-miR-331-3p, hsa-miR-376a-5p, hsa-miR-379-3p, hsa-miR-380-3p, hsa-miR-411-3p, hsa-miR-548c-3p, hsa-miR-551b-3p, hsa-miR-593-3p, hsa-miR-942-5p, hsa-miR-944, hsa-miR-96-3p

microRNA set: TBC1D7
